# Glycosuria

Organism: Rattus norvegicus
Source: Rat Genome Database disease ontology annotations
Evidence codes: ISO sequence orthology

The appearance of an abnormally large amount of GLUCOSE in the urine, such as more than 500 mg/day in adults. It can be due to HYPERGLYCEMIA or genetic defects in renal reabsorption (RENAL GLYCOSURIA).

Genes annotated directly (6):
- Dnmt3a (DNA methyltransferase 3 alpha): ISO from ClinVar PMID:25741868
- Gatm (glycine amidinotransferase): ISO from ClinVar PMID:25741868
- Lama5 (laminin subunit alpha 5): ISO from ClinVar
- Ryr1 (ryanodine receptor 1): ISO from ClinVar PMID:10051009
- Scn9a (sodium voltage-gated channel alpha subunit 9): ISO from ClinVar PMID:19763161
- Slc5a2 (solute carrier family 5 member 2): ISO from ClinVar PMID:14569097

Further genes annotated to more specific terms (4):
- Hnrnpf (heterogeneous nuclear ribonucleoprotein F)
- Slc16a12 (solute carrier family 16, member 12)
- Slc5a1 (solute carrier family 5 member 1)
- Slitrk2 (SLIT and NTRK-like family, member 2)

Identifier: DOID:9003426
Synonyms: glucosuria
Parent terms: is a glucose metabolism disease; is a Urination Disorders
Child terms with annotated genes: renal glycosuria (5)
